propyl 4-(2-nitrobenzamido)benzoate
Homo sapiens, Probes & Drugs

Targets (6):
- ALDH1A1 (aldehyde dehydrogenase 1 family member A1): biochemical pActivity 4.4
- FTL (ferritin light chain): biochemical pActivity 4.6
- GLA (galactosidase alpha): biochemical pActivity 5.2
- LMNA (lamin A/C): biochemical pActivity 7.6
- NPSR1 (neuropeptide S receptor 1): biochemical pActivity 4.8
- RAB9A (RAB9A, member RAS oncogene family): biochemical pActivity 5.45
